# virulence: abnormal

Organism: Nakaseomyces glabratus CBS 138
Source: Candida Genome Database phenotype annotations

The ability to cause disease in another organism.

Genes whose perturbation gives this phenotype (2):
- CHS3 (chitin synthase CHS3): null, haploid, classical genetics, infection with null mutant strain leads to an early decrease in survival but no overall difference i PMID:36633405
- ANP1 (Anp1p): null, haploid, classical genetics, infection with null mutant strain leads to an early decrease in survival but no overall difference i PMID:36633405
